# retinitis pigmentosa 60

Organism: Homo sapiens
Source: GenCC gene-disease validity submissions

Genes (1):
- PRPF6 (pre-mRNA processing factor 6): limited (autosomal dominant, Ambry Genetics); strong (autosomal dominant, Labcorp Genetics (formerly Invitae)) PMID:21549338 PMID:22235333; limited (autosomal dominant, G2P) PMID:21549338; moderate (autosomal dominant, PanelApp Australia) PMID:21549338 PMID:32335390

Identifier: MONDO:0013516
